methionine-glyoxylate transaminase activity (GO:0050094)
Homo sapiens, miEAA, GO Annotations indirect mature

microRNAs (2):
- hsa-miR-103a-3p
- hsa-miR-16-5p
